Organism: Homo sapiens
Source: ChEA3 tissue library, fibroblast
Content: genes co-expressed with the factor in samples of this tissue

Co-expressed genes (300):
SERPING1, PTGFRN, DAPK1, SH3D19, ZNF532, FYN, PDPN, SLC22A23, THBS2, SH3PXD2B, IGF1R, NATD1, CTDSP2, ARHGEF5, MXRA5, IL1R1, RNF144A, ECM2, AEBP1, DOCK1, ZNF423, AFF1, CPXM1, ANTXR1, FMOD,
STAT3, ARHGEF34P, FNBP1, C1RL, OSR2, SORBS1, BGN, ABL1, ANGPTL2, C1S, FAM20A, SFRP2, PLSCR4, WASF3, CHST15, C3, UBE2H, C1R, GAS1, PIM1, TJP1, EP300, SLC39A8, CFB, YPEL2,
MARF1, ARNT, FNDC1, CTSO, SETD5, PNRC1, TGFB3, SLIT3, FBXL7, ADAMTS10, FOXO1, MFAP2, BCL9, DPYSL3, IQSEC1, EGFL6, SULF2, PDGFRB, GLIS3, TAB2, LMCD1, OLFML2B, FBLN2, FOXO4, EVC,
RABGAP1, ADGRD1, SIK3, HSPG2, EFEMP1, SLC25A23, SDK1, SNX33, PRDM2, C1QTNF6, AXIN2, PLXNC1, BOC, B4GALT5, SYNPO, ADH5, SELENON, GLI3, HEY2, GUCY1A1, KCND3, FBLN7, DENND2B, CASK, ADAR,
PTPRD, PLXND1, ADAMTS12, LRRC32, PTGIS, PTPN13, CYP7B1, ITPR2, PPL, ZIC5, PCDHGB7, ZSWIM4, FKBP9, PABPC1, SRC, DAB2IP, NTN1, VDR, YPEL3, C11orf96, WBP1L, CLIP3, KDM2A, CREG1, KDM6B,
EPHX1, APOL3, MYH10, LARP1, HIVEP1, EIF4EBP2, PNMA2, TLR4, SLC1A3, SETBP1, KSR1, CNOT12, ARHGAP32, THBS3, PRM3, SYNGAP1, RAB3IL1, SPOCK1, AK4, COL4A4, APP, TNFSF11, CEMIP, AC138969.4, RERE,
WNK1, KRT8P23, ZCCHC14, UBD, GOLM1, UBE4B, MASP1, UNC5B, MYLIP, HSPB3, RP5-966M1.5, PODN, OSMR, GBP2, KLF9, NCOA7, VCAN, SPANXD, PARD3B, ADRA2A, CFH, OR2I1, FOSB, TCP11L2, NFIX,
EPSTI1, EHBP1, NLGN2, PML, CH17-223I5.7, ULK2, DNM1, STAT5B, RFX7, ASAP3, TSHZ2, MED12, CSF1, ELAPOR2, SGCE, GRAMD1A, SLC35E2B, ADAM12, HECA, POGZ, GAA, WDR35, VGLL4, GLIS2, CEBPD,
DAAM2, DTX3L, GRB10, HHIPL1, REPS2, USP54, FMO1, AHCYL1, CTSF, HEG1, NFASC, ZC3H11A, ADM2, RAPGEF1, CEBPB, EVL, XIRP1, DCAF5, GLG1, SLAMF8, PLBD2, TYMP, CIMAP1B, BCORL1, NHSL2,
ALDH1L2, SVEP1, TRANK1, LRP1, ENPEP, ZFHX3, ANO6, RECK, PKIG, PEAK1, PLEKHG1, MEDAG, THNSL2, FXYD6, ANKRD17, CX3CL1, CYBRD1, WDR19, SOS1, TINAGL1, EIF4G3, MTND4P11, ERAP1, ROR2, DUSP16,
CDON, TOB2, ZFP36, NOB1, YBX3, IRF8, FYCO1, MARCHF8, SKI, MID2, LTBP3, ZNF592, PDE4A, CBX7, TRIM22, KCTD16, HLA-E, ZNF358, TSGA10, MEGF8, CGNL1, APBB2, OGT, CYB561, RASD1,
EPHB3, SPON1, SLC41A1, PTPRU, ATF6B, TNFSF12, CCDC80, WASL, SFRP4, PTK7, KIF26B, CDC14B, ABLIM1, GDPD5, DAG1, LGALS9, NR4A3, APOL6, C1orf198, EFCAB14, VGLL3, GAB1, EGR3, TCF24, MYO1D

Transcription factor: ZHX2 (zinc fingers and homeoboxes 2)
